Organism: Homo sapiens
Source: miEAA, miRTarBase mature

microRNAs (40):
- hsa-miR-4534
- hsa-miR-4716-5p
- hsa-miR-4644
- hsa-miR-2116-3p
- hsa-miR-8082
- hsa-miR-4306
- hsa-miR-3187-3p
- hsa-miR-6514-5p
- hsa-miR-6791-3p
- hsa-miR-4755-3p
- hsa-miR-4266
- hsa-miR-6888-5p
- hsa-miR-4653-3p
- hsa-miR-197-3p
- hsa-miR-6753-3p
- hsa-miR-8057
- hsa-miR-24-3p
- hsa-miR-588
- hsa-miR-5001-3p
- hsa-miR-4284
- hsa-miR-4701-5p
- hsa-miR-1304-3p
- hsa-miR-548s
- hsa-miR-3937
- hsa-miR-4527
- hsa-miR-6890-3p
- hsa-miR-3934-3p
- hsa-miR-6829-3p
- hsa-miR-4781-3p
- hsa-miR-4435
- hsa-miR-651-5p
- hsa-miR-4772-3p
- hsa-miR-6836-3p
- hsa-miR-185-5p
- hsa-miR-7107-3p
- hsa-miR-6503-5p
- hsa-miR-6778-3p
- hsa-miR-3663-5p
- hsa-miR-6131
- hsa-miR-193b-3p

microRNA set: ATAD3C
